Organism: Homo sapiens
Source: DGIdb

Targets (4):
- GUCY1A2 (guanylate cyclase 1 soluble subunit alpha 2): TdgClinicalTrial
- PTGS1 (prostaglandin-endoperoxide synthase 1): inhibitor; ChEMBL, GuideToPharmacology, TdgClinicalTrial
- PTGS2 (prostaglandin-endoperoxide synthase 2): inhibitor; ChEMBL, GuideToPharmacology, TdgClinicalTrial
- COX8A (cytochrome c oxidase subunit 8A): TTD

Compound: NAPROXCINOD
